epithelial cell maturation
Homo sapiens, Harmonizome dataset GO Biological Process Annotations 2015

The developmental process, independent of morphogenetic (shape) change, that is required for an epithelial cell to attain its fully functional state. An epithelial cell is a cell usually found in a two-dimensional sheet with a free surface. (Gene Ontology, GO_0002070)

Link: http://amigo.geneontology.org/amigo/term/GO:0002070
Set type: biological process

Genes (17):
- TMEM79 (transmembrane protein 79)
- FOXA1 (forkhead box A1)
- GPAT4 (glycerol-3-phosphate acyltransferase 4)
- HIF1A (hypoxia inducible factor 1 subunit alpha)
- TYMS (thymidylate synthetase)
- ESR2 (estrogen receptor 2)
- HOXB13 (homeobox B13)
- SIX3 (SIX homeobox 3)
- TFCP2L1 (transcription factor CP2 like 1)
- FEM1B (fem-1 homolog B)
- XBP1 (X-box binding protein 1)
- CDKN1A (cyclin dependent kinase inhibitor 1A)
- HOXA5 (homeobox A5)
- GJA1 (gap junction protein alpha 1)
- RFX3 (regulatory factor X3)
- PGR (progesterone receptor)
- NKX6-1 (NK6 homeobox 1)
